Set: MP_ABNORMAL_THYMUS_INVOLUTION
Species: Mus musculus
Database: MSigDB 2026.2.Mm, Mammalian Phenotype Ontology
Description: premature or late decline in thymic function normally associated with advancing age
Exact source: MP:0001824

Members (13):
- Bcl2 (B cell leukemia/lymphoma 2)
- Bmi1 (Bmi1 proto-oncogene, polycomb ring finger)
- Cacna2d2 (calcium channel, voltage-dependent, alpha 2/delta subunit 2)
- Cacnb4 (calcium channel, voltage-dependent, beta 4 subunit)
- Cftr (CF transmembrane conductance regulator)
- Fas (Fas cell surface death receptor)
- Hr (Hr, lysine demethylase and nuclear receptor corepressor)
- Itpkb (inositol 1,4,5-trisphosphate 3-kinase B)
- Nfatc2 (nuclear factor of activated T cells, cytoplasmic, calcineurin dependent 2)
- Polg (polymerase (DNA directed), gamma)
- Ptpn2 (protein tyrosine phosphatase, non-receptor type 2)
- Smad3 (SMAD family member 3)
- Tiparp (TCDD-inducible poly(ADP-ribose) polymerase)
